Organism: Homo sapiens
Source: miEAA, miRTarBase mature

microRNAs (1):
- hsa-miR-335-5p

microRNA set: PABPC1L
